microRNA set: Arhgef10
Species: Mus musculus
Database: miEAA, miRTarBase mature

microRNAs (1):
mmu-miR-149-5p
